Pathway: Acetylsalicylic Acid Action Pathway
Species: Homo sapiens
Database: PathWhiz, Enrichment Map gene sets
Identifier: PW000128

Genes (29):
AKR1C3 ALOX12 ALOX12B ALOX15 ALOX15B ALOX5 CBR1 CYP2B6 CYP2C8 CYP2E1 CYP2J2 CYP2U1 CYP4A11 CYP4F2 CYP4F3 CYP4F8 EPHX2 GGT1 GPX1 LTA4H LTC4S PLA2G4B PRXL2B PTGDS PTGES
PTGIS PTGS1 PTGS2 TBXAS1
